Organism: Bos taurus
Source: Gene Ontology annotations
Aspect: biological process
Evidence codes: ISS sequence or structural similarity

Genes annotated directly (1):
- MYO1A (myosin IA): involved in, ISS

Further genes annotated to more specific terms (64):
- LIMK2 (LIM domain kinase 2)
- DTNBP1 (dystrobrevin binding protein 1)
- BSN (bassoon presynaptic cytomatrix protein)
- DNM2 (dynamin 2)
- FNBP1L (formin binding protein 1 like)
- KIF1C (kinesin family member 1C)
- TRIM46 (tripartite motif containing 46)
- NDEL1 (nudE neurodevelopment protein 1 like 1)
- F8A1 (coagulation factor VIII associated 1)
- AP3S2 (adaptor related protein complex 3 subunit sigma 2)
- SNCA (synuclein alpha)
- LIN7B (lin-7 homolog B, crumbs cell polarity complex component)
- AP3M2 (adaptor related protein complex 3 subunit mu 2)
- PDZD11 (PDZ domain containing 11)
- CADPS2 (calcium dependent secretion activator 2)
- AP3B1 (adaptor related protein complex 3 subunit beta 1)
- KIF16B (kinesin family member 16B)
- AP3S1 (adaptor related protein complex 3 subunit sigma 1)
- CADPS (calcium dependent secretion activator)
- BICDL1 (BICD family like cargo adaptor 1)
- AP3B2 (adaptor related protein complex 3 subunit beta 2)
- AP3D1 (adaptor related protein complex 3 subunit delta 1)
- BLOC1S1 (biogenesis of lysosomal organelles complex 1 subunit 1)
- RAB1A (RAB1A, member RAS oncogene family)
- LOC101904627 (transmembrane protein 230-like)
- MYO5A (myosin VA)
- BLOC1S2 (biogenesis of lysosomal organelles complex 1 subunit 2)
- BICDL2 (BICD family like cargo adaptor 2)
- SNAPIN (SNAP associated protein)
- SYN2 (synapsin II)
- LOC786363 (tumor susceptibility gene 101 protein)
- KIF5A (kinesin family member 5A)
- STXBP2 (syntaxin binding protein 2)
- MREG (melanoregulin)
- RAB11A (RAB11A, member RAS oncogene family)
- TESK1 (testis associated actin remodelling kinase 1)
- TMEM230 (transmembrane protein 230)
- SPG11
- AP3M1 (adaptor related protein complex 3 subunit mu 1)
- HTT (huntingtin)
- CLN3 (CLN3 lysosomal/endosomal transmembrane protein, battenin)
- KIF5B (kinesin family member 5B)
- VAMP7
- CCDC186 (coiled-coil domain containing 186)
- FYCO1 (FYVE and coiled-coil domain autophagy adaptor 1)
- SCRIB (scribble planar cell polarity protein)
- RAB11B (RAB11B, member RAS oncogene family)
- BLOC1S3 (biogenesis of lysosomal organelles complex 1 subunit 3)
- SYNDIG1 (synapse differentiation inducing 1)
- BLOC1S6 (biogenesis of lysosomal organelles complex 1 subunit 6)
- TOR1A (torsin family 1 member A)
- DNM1 (dynamin 1)
- CDH2 (cadherin 2)
- CDK5 (cyclin dependent kinase 5)
- TRAK2 (trafficking kinesin protein 2)
- LIN7A (lin-7 homolog A, crumbs cell polarity complex component)
- LIN7C (lin-7 homolog C, crumbs cell polarity complex component)
- MX1 (MX dynamin like GTPase 1)
- STXBP1 (syntaxin binding protein 1)
- HAP1 (huntingtin associated protein 1)
- VPS33B (VPS33B late endosome and lysosome associated)
- MX2 (MX dynamin like GTPase 2)
- SYN1 (synapsin I)
- VPS33A (VPS33A core subunit of CORVET and HOPS complexes)

GO term: vesicle localization
Any process in which a vesicle or vesicles are transported to, and/or maintained in, a specific location.
Identifier: GO:0051648
Synonyms: cytoplasmic vesicle localization; establishment and maintenance of vesicle localization; vesicle localisation
Parent terms: is a organelle localization
Child terms with annotated genes: secretory granule localization (5); establishment of vesicle localization (56); pigment granule localization (8); synaptic vesicle localization (37)
